GO term: negative regulation of macrophage activation
Species: Bos taurus
Database: Gene Ontology annotations
Description: Any process that stops, prevents, or reduces the frequency, rate or extent of macrophage activation.
Identifier: GO:0043031
Synonyms: down regulation of macrophage activation; down-regulation of macrophage activation; downregulation of macrophage activation; negative regulation of macrophage polarization
Parent terms: is a negative regulation of leukocyte activation; is a regulation of macrophage activation
Regulates: negatively regulates macrophage activation
Child terms with annotated genes: negative regulation of microglial cell activation (3)
Aspect: biological process
Evidence codes: IBA biological aspect of ancestor; IEA electronic annotation

Genes annotated directly (1):
- BPI (bactericidal permeability increasing protein): involved in, IBA

Genes annotated directly: involved in, IEA (5):
LRFN5, FAM76B, VSIG4, CD200, NR1H3

Further genes annotated to more specific terms (3):
- LDLR (low density lipoprotein receptor)
- GRN (granulin precursor)
- NR1D1 (nuclear receptor subfamily 1 group D member 1)
